Disease: Retinitis Pigmentosa
Organism: Homo sapiens
Source: DisGeNET, curated associations
Class: Disease or Syndrome
UMLS: C0035334

Associated genes (104):
- CFAP418 (cilia and flagella associated protein 418): score 0.95; CTD, GENOMICS_ENGLAND, ORPHANET; 1 papers
- PDE6A (phosphodiesterase 6A): score 0.90; CTD, GENOMICS_ENGLAND; 2 papers
- PDE6B (phosphodiesterase 6B): score 0.90; CTD, GENOMICS_ENGLAND; 1 papers
- CRX (cone-rod homeobox): score 0.80; CTD, GENOMICS_ENGLAND, UNIPROT; 3 papers
- RPGR (retinitis pigmentosa GTPase regulator): score 0.80; CTD, GENOMICS_ENGLAND, ORPHANET; 3 papers
- RPE65 (retinoid isomerohydrolase RPE65): score 0.80; CLINGEN, CTD, GENOMICS_ENGLAND; 8 papers
- PDE6G (phosphodiesterase 6G): score 0.72; CTD, GENOMICS_ENGLAND; 0 papers
- LRAT (lecithin retinol acyltransferase): score 0.71; CTD, GENOMICS_ENGLAND, ORPHANET; 1 papers
- ABCA4 (ATP binding cassette subfamily A member 4): score 0.70; CTD, GENOMICS_ENGLAND; 1 papers
- IMPDH1 (inosine monophosphate dehydrogenase 1): score 0.70; CTD, GENOMICS_ENGLAND; 2 papers
- RHO (rhodopsin): score 0.70; CTD, GENOMICS_ENGLAND; 8 papers
- ROM1 (retinal outer segment membrane protein 1): score 0.70; CTD, GENOMICS_ENGLAND; 0 papers
- USH2A (usherin): score 0.70; CTD, GENOMICS_ENGLAND; 3 papers
- MERTK (MER proto-oncogene, tyrosine kinase): score 0.70; CTD, GENOMICS_ENGLAND; 1 papers
- CRB1 (crumbs cell polarity complex component 1): score 0.70; CTD, GENOMICS_ENGLAND; 3 papers
- EYS (EGF-like photoreceptor maintenance factor): score 0.70; CTD, GENOMICS_ENGLAND; 1 papers
- CNGB1 (cyclic nucleotide gated channel subunit beta 1): score 0.68; CTD, GENOMICS_ENGLAND; 1 papers
- GUCY2D (guanylate cyclase 2D, retinal): score 0.68; CTD, GENOMICS_ENGLAND; 1 papers
- RP2 (RP2 activator of ARL3 GTPase): score 0.68; GENOMICS_ENGLAND, ORPHANET; 0 papers
- RPGRIP1 (RPGR interacting protein 1): score 0.68; CTD, GENOMICS_ENGLAND; 1 papers
- NRL (neural retina leucine zipper): score 0.67; CTD, GENOMICS_ENGLAND; 2 papers
- RBP3 (retinol binding protein 3): score 0.66; CTD, GENOMICS_ENGLAND, ORPHANET; 2 papers
- CLRN1 (clarin 1): score 0.66; CTD; 0 papers
- RDH12 (retinol dehydrogenase 12): score 0.66; CTD, GENOMICS_ENGLAND; 2 papers
- SAG (S-antigen visual arrestin): score 0.65; CTD, GENOMICS_ENGLAND; 1 papers
- SPATA7 (spermatogenesis associated 7): score 0.65; CTD, GENOMICS_ENGLAND, ORPHANET; 1 papers
- CNGA1 (cyclic nucleotide gated channel subunit alpha 1): score 0.64; CTD, GENOMICS_ENGLAND; 1 papers
- ARL6 (ARF like GTPase 6): score 0.61; CTD, GENOMICS_ENGLAND; 1 papers
- AIPL1 (AIP like 1 HSP90 co-chaperone): score 0.55; CTD, GENOMICS_ENGLAND; 1 papers
- RGR (retinal G protein coupled receptor): score 0.53; CTD, GENOMICS_ENGLAND; 2 papers
- REEP6 (receptor accessory protein 6): score 0.53; GENOMICS_ENGLAND, ORPHANET; 2 papers
- GUCA1B (guanylate cyclase activator 1B): score 0.52; CTD, GENOMICS_ENGLAND; 2 papers
- DHX38 (DEAH-box helicase 38): score 0.52; CTD, ORPHANET; 1 papers
- IDH3A (isocitrate dehydrogenase (NAD(+)) 3 catalytic subunit alpha): score 0.51; GENOMICS_ENGLAND, ORPHANET; 2 papers
- IDH3B (isocitrate dehydrogenase (NAD(+)) 3 non-catalytic subunit beta): score 0.51; CTD, GENOMICS_ENGLAND; 1 papers
- OFD1 (OFD1 centriole and centriolar satellite protein): score 0.51; GENOMICS_ENGLAND, ORPHANET; 1 papers
- RP1 (RP1 axonemal microtubule associated): score 0.50; GENOMICS_ENGLAND; 1 papers
- TULP1 (TUB like protein 1): score 0.50; GENOMICS_ENGLAND; 0 papers
- PRPF8 (pre-mRNA processing factor 8): score 0.50; GENOMICS_ENGLAND; 0 papers
- SNRNP200 (small nuclear ribonucleoprotein U5 subunit 200): score 0.50; GENOMICS_ENGLAND; 0 papers
- PRPF31 (pre-mRNA processing factor 31): score 0.50; GENOMICS_ENGLAND; 0 papers
- FAM161A (FAM161 centrosomal protein A): score 0.50; GENOMICS_ENGLAND; 0 papers
- CERKL (CERK like autophagy regulator): score 0.49; GENOMICS_ENGLAND; 0 papers
- NR2E3 (nuclear receptor subfamily 2 group E member 3): score 0.48; GENOMICS_ENGLAND; 0 papers
- CA4 (carbonic anhydrase 4): score 0.47; GENOMICS_ENGLAND; 1 papers
- MAK (male germ cell associated kinase): score 0.47; GENOMICS_ENGLAND; 1 papers
- PRCD (photoreceptor disc component): score 0.46; GENOMICS_ENGLAND; 0 papers
- PRPF3 (pre-mRNA processing factor 3): score 0.45; GENOMICS_ENGLAND; 0 papers
- CHM (CHM Rab escort protein): score 0.44; GENOMICS_ENGLAND; 0 papers
- RLBP1 (retinaldehyde binding protein 1): score 0.44; GENOMICS_ENGLAND; 0 papers
- PROM1 (prominin 1): score 0.44; GENOMICS_ENGLAND; 0 papers
- PCARE (photoreceptor cilium actin regulator): score 0.44; GENOMICS_ENGLAND; 0 papers
- BBS1 (Bardet-Biedl syndrome 1): score 0.43; GENOMICS_ENGLAND; 2 papers
- BEST1 (bestrophin 1): score 0.43; GENOMICS_ENGLAND; 0 papers
- TOPORS (TOP1 binding arginine/serine rich protein, E3 ubiquitin ligase): score 0.43; GENOMICS_ENGLAND; 0 papers
- ARL2BP (ARF like GTPase 2 binding protein): score 0.43; ORPHANET; 1 papers
- KLHL7 (kelch like family member 7): score 0.43; GENOMICS_ENGLAND; 0 papers
- DHDDS (dehydrodolichyl diphosphate synthase subunit): score 0.43; GENOMICS_ENGLAND; 0 papers
- CYP4V2 (cytochrome P450 family 4 subfamily V member 2): score 0.43; GENOMICS_ENGLAND; 0 papers
- BBS2 (Bardet-Biedl syndrome 2): score 0.42; ORPHANET; 1 papers
- IFT140 (intraflagellar transport 140): score 0.42; ORPHANET; 1 papers
- PRPF6 (pre-mRNA processing factor 6): score 0.42; GENOMICS_ENGLAND; 0 papers
- IMPG2 (interphotoreceptor matrix proteoglycan 2): score 0.42; GENOMICS_ENGLAND; 0 papers
- HGSNAT (heparan-alpha-glucosaminide N-acetyltransferase): score 0.42; ORPHANET; 1 papers
- CLN3 (CLN3 lysosomal/endosomal transmembrane protein, battenin): score 0.41; GENOMICS_ENGLAND; 0 papers
- IFT172 (intraflagellar transport 172): score 0.41; ORPHANET; 1 papers
- SCAPER (S-phase cyclin A associated protein in the ER): score 0.41; ORPHANET; 1 papers
- AHI1 (Abelson helper integration site 1): score 0.41; ORPHANET; 0 papers
- TTC8 (tetratricopeptide repeat domain 8): score 0.41; GENOMICS_ENGLAND; 0 papers
- KIZ (kizuna centrosomal protein): score 0.40; ORPHANET; 1 papers
- CDHR1 (cadherin related family member 1): score 0.40; ORPHANET; 1 papers
- TTPA (alpha tocopherol transfer protein): score 0.35; CTD; 1 papers
- FLVCR1 (FLVCR choline and heme transporter 1): score 0.35; GENOMICS_ENGLAND; 0 papers
- ARL3 (ARF like GTPase 3): score 0.34; ORPHANET; 1 papers
- PRPF4 (pre-mRNA splicing tri-snRNP complex factor PRPF4): score 0.33; ORPHANET; 1 papers
- AGBL5 (AGBL carboxypeptidase 5): score 0.33; ORPHANET; 1 papers
- RP9 (RP9 pre-mRNA splicing factor): score 0.32; GENOMICS_ENGLAND; 0 papers
- FSCN2 (fascin actin-bundling protein 2, retinal): score 0.32; GENOMICS_ENGLAND; 0 papers
- POMGNT1 (protein O-linked mannose N-acetylglucosaminyltransferase 1 (beta 1,2-)): score 0.32; ORPHANET; 1 papers
- SLC7A14 (solute carrier family 7 member 14): score 0.32; ORPHANET; 1 papers
- AHR (aryl hydrocarbon receptor): score 0.31; ORPHANET; 1 papers
- NEK2 (NIMA related kinase 2): score 0.31; ORPHANET; 1 papers
- RBP4 (retinol binding protein 4): score 0.31; GENOMICS_ENGLAND; 0 papers
- TUB (TUB bipartite transcription factor): score 0.31; ORPHANET; 1 papers
- UNC119 (unc-119 lipid binding chaperone): score 0.31; CTD; 1 papers
- ATF6 (activating transcription factor 6): score 0.31; CTD; 1 papers
- ABHD12 (abhydrolase domain containing 12, lysophospholipase): score 0.31; GENOMICS_ENGLAND; 1 papers
- SEMA4A (semaphorin 4A): score 0.31; GENOMICS_ENGLAND; 1 papers
- ZNF408 (zinc finger protein 408): score 0.31; ORPHANET; 1 papers
- ZNF513 (zinc finger protein 513): score 0.31; GENOMICS_ENGLAND; 0 papers
- IFT88 (intraflagellar transport 88): score 0.30; ORPHANET; 1 papers
- CROCC (ciliary rootlet coiled-coil, rootletin): score 0.30; GENOMICS_ENGLAND; 1 papers
- NAALADL1 (N-acetylated alpha-linked acidic dipeptidase like 1): score 0.30; GENOMICS_ENGLAND; 1 papers
- IRX5 (iroquois homeobox 5): score 0.30; GENOMICS_ENGLAND; 1 papers
- PDAP1 (PDGFA associated protein 1): score 0.30; GENOMICS_ENGLAND; 0 papers
- ARHGEF18 (Rho/Rac guanine nucleotide exchange factor 18): score 0.30; ORPHANET; 1 papers
- PRTFDC1 (phosphoribosyl transferase domain containing 1): score 0.30; GENOMICS_ENGLAND; 1 papers
- KIAA1549 (KIAA1549): score 0.30; ORPHANET; 1 papers
- SLC37A3 (solute carrier family 37 member 3): score 0.30; GENOMICS_ENGLAND; 1 papers
- C1QTNF5 (C1q and TNF related 5): score 0.30; GENOMICS_ENGLAND; 0 papers
- GARIN4 (golgi associated RAB2 interactor family member 4): score 0.30; GENOMICS_ENGLAND; 1 papers
- CCZ1B (CCZ1B vacuolar protein trafficking and biogenesis associated): score 0.30; GENOMICS_ENGLAND; 1 papers
- UBAP1L (ubiquitin associated protein 1 like): score 0.30; GENOMICS_ENGLAND; 1 papers
- FOXI2 (forkhead box I2): score 0.30; GENOMICS_ENGLAND; 1 papers
